Transcription factor: ZNF716 (zinc finger protein 716)
Species: Homo sapiens
Database: ChEA3 tissue library, urinary
Content: genes co-expressed with the factor in samples of this tissue

Co-expressed genes (300):
MORN3, CNBD2, TSLIG3C, IZUMO2, CTRC, MTND2P12, RP11-570L14.1, AC111200.2, TBC1D27P, MDS2, CRX, CACNA1A, BEND2, GFI1B, FLJ42102, RP11-77H9.1, FCRL2, TERB1, CTD-2547L16.3, P2RX5-TAX1BP3, ZBTB8B, CYP3A43, ZNF70, RP5-859M6.1, ZNF90P3,
DAND5, ZNF382, RP13-130D24.1, PDCD6IPP2, ZBTB3, SPATA21, TLCD2, AMD1P4, FRRS1L, AL353898.1, C1orf167, PSPN, AC074019.2, SLC19A4P, LA16C-431H6.6, ZNF556, COX6B2, IRGQ, ZNF169, ZBTB25, RP11-586D19.1, CA5A, HMGB1P8, AL354828.1, CA6,
HAMP, CTD-2521M24.4, SLC36A3, ZBTB8A, ZNF829, BRDT, WDR31, DNAJC5B, IBA57, GPR12, RP11-286N22.8, ZNF843, ZNF483, BCL2L14, OPA3, AP006285.1, AP006285.2, GTF2IP11, AC083899.1, ZDHHC24, IZUMO1, TMEM239, MPIG6B, BCAS4, TBXA2R,
RPS6P20, PRR23C, FCAR, PTGES3L, KCNJ14, ZNF674, RP11-270M14.1, C5AR2, CHST12, STKLD1, IL40, ASB18, AC105339.1, ADGRD2, FAAP24, PANO1, FAM221A, MPLKIP, OR1AB1P, RP5-961K14.2, CCDC27, PMCHL1, FBXL18, MRPS17P1, NLRP12,
RP11-266I3.1, CFAP97D1, DNAAF1, WFDC8, ZNF766, DRAXIN, CEACAM8, DUSP28, SLC5A5, SVOP, RBM22P2, GABPB2, FAM227A, CDHR4, RP11-444E17.6, OPRD1, PRR27, ZNF793, IDO2, NKAP, STMND1, TAF8, RP11-1016B18.1, AP1M1, HINFP,
TMEM192, TRIM73, ZIM3, TSPAN10, ZNF713, DHODH, RAD51D, GMEB1, AL360294.1, ZNF383, ABHD1, SAG, TCEANC, DZANK1, ABC7-42404400C24.1, RP11-44F14.1, MS4A10, TNFRSF9, TCEANC2, CTD-3105H18.14, LRTOMT, TRPC5, RP13-198D9.4, SPN, PCDHA9,
LRRD1, CIBAR1P2, SPRED3, EFCAB11, PABIR3, CD300LG, C17orf75, AP4S1, TTLL10, CSF2RA, MSS51, TRAPPC2, EIF3EP2, RP11-820K3.3, CCL16, ZNF445, HOATZ, SPACA9, RP11-229P13.2, TLCD3B, RASGRP3, RP11-809N15.3, IARS2P1, IL12RB1, CASP16P,
OR7D2, DNAAF6, METTL2B, DFFB, MTND1P10, FBXO48, C2orf81, CABP4, PAAF1, MTND4P30, LAT2, KCNA7, RP11-2I17.1, GRM6, CTB-134H23.3, AACS, ART3, TCF23, CCDC38, MTO1, MTPAP, DAPK2, FBXO43, TRUB2, ELOCP33,
PLA2G2C, CIMIP5, A1BG, CYP2B7P, CTD-3006G17.2, SPRYD4, TRIM72, OR51E2, FRMPD3, SLC13A5, RPS6KA5, TYW5, DMC1, RP11-266L9.1, PSMD9, GOSR1, DMBT1L1, PRAM1, AGO3, DNAH2, FUT1, ST3GAL2, ARHGAP42P4, USHBP1, PROSER3,
ATP1B4, PRXL2C, SLC35E3, SWSAP1, SPATA31C1, AKR1D1, SH2D3A, TMEM68, ZC3H12D, RP4-701O16.5, OR8S1, GEMIN6, TMEM266, PRLHR, NSRP1, ARSK, HEMK1, PCBD2, HMGB1P39, METTL21A, COG8, CLVS1, FAM177A1, RP11-483G21.3, RP11-333E13.4,
ORAI2, AP5S1, CYB561A3, AC016712.1, MS4A4E, FAM131A, DRC8, LINC02210, GPR82, UQCRHL, RILPL1, TRIM41, AC110926.4, NOL9, ZNF557, SPIB, LETM2, RP11-307A17.2, AC009967.3, AC010287.1, OTUD6A, LRRC37A9P, XXBAC-BCX105G6.12, GPN2, ABCB9,
GATD1, KIR3DX1, LCTL, PSMG4, RSPH10B2, C9orf85, PBOV1, P2RX4, COQ6, RPP14, PCDHA10, PRSS40A, FGF22, SCAND2P, PDILT, YWHAQP5, SLC26A8, SLC60A2, VENTXP4, ISLR2, ANKLE2, ZNF273, SLC24A4, ZNF99, KLHL33
